Disease: spermatogenic failure 103
Species: Rattus norvegicus
Database: Rat Genome Database disease ontology annotations
Description: A spermatogenic failure that is characterized by male infertility due to nonobstructive azoospermia resulting from meiotic arrest and that has material basis in homozygous or compound heterozygous mutation in the MEI1 gene on chromosome 22q13.
Identifier: DOID:0081470
Parent terms: is a autosomal dominant disease; is a spermatogenic failure
Evidence codes: ISO sequence orthology

Genes annotated directly (1):
- Mei1 (meiotic double-stranded break formation protein 1): ISO from ClinVar; ISO from OMIM
